PDPK1
Homo sapiens, Harmonizome dataset KEA Substrates of Kinases

3-phosphoinositide dependent protein kinase 1.  (NCBI Entrez Gene Database, 5170)

Link: http://www.ncbi.nlm.nih.gov/gene/5170
Set type: kinase
Association: substrate-kinase associations from low-throughput or high-throughput phosphoproteomics data
Measurement: association by data aggregation

Genes (29):
AKT1, PRKACA, RPS6KA3, SRC, PKN1, PRKCZ, RPS6KA1, PDPK1, PRKCA, RPS6KB1, AKT2, RIN1, PDHA1, RPS6KB2, TSSK3, MAP3K5, PAK1, SGK3, EPAS1, PKN2, AKT3, MAP2K1, ITGB3, SGK1, SGK2,
PRKCD, PRKCE, SPHK2, MAP2K2
